Galactoside 3(4)-L-fucosyltransferase (FUT3)
Therapeutic Target Database, clinical trial target

Gene: FUT3
Synonyms: Lewis FT; Fucosyltransferase III; Fucosyltransferase 3; FucTIII; FUT3; Blood group Lewis alpha4fucosyltransferase
Class: Hexosyltransferase
EC number: EC 2.4.1.65
Function: May catalyze alpha-1,3and alpha-1,4 glycosidic linkages involved in the expression of Vim-2, Lewis A, Lewis B, sialyl Lewis X and Lewis X/SSEA-1 antigens. May be involved in blood group Lewis determination; Lewis-positive(Le(+)) individuals have an active enzyme while Lewis-negative (Le(-)) individuals have an inactive enzyme. Also acts on the corresponding 1,4-galactosyl derivative, forming 1,3-L-fucosyl links.

Drugs by highest clinical status
Phase 2: Rebmab-100
